# intermediate stratum of PHyB-V

Organism: Mus musculus (genes given as human orthologs)
Source: Harmonizome dataset Allen Brain Atlas Adult Mouse Brain Tissue Gene Expression Profiles
Set type: tissue
Association: gene-tissue associations by differential expression of gene across tissues
Measurement: gene expression by in situ hybridization

High expression (847):
LRRC72 SLC26A1 PREX1 AIDA FOXB1 STRC RAB5C DNAH7 MARVELD3 CD163 GJB3 SDHAF3 SPAG16 ODAD4 CEP128 IL17F SLC12A4 SENP1 SYCE1 CALCRL BEND7 BRCA1 ALKBH4 ZNF639 YDJC
DEFB116 CCDC78 RPS8 HSPA13 AGXT2 CSN2 SLC2A9 RBM14 CLIP2 CLEC4G RNF41 KIF4A GGPS1 HUWE1 CALCR ADRA2A FAM161A SLC26A5 HFM1 ARL14EPL AUNIP AMIGO3 ATG2B MARCHF9 GTF3C2
ZP3 TEDDM1 DPH2 SUSD5 NRXN1 IQCB1 CNGA4 KLKB1 LRIT2 KCTD10 CDC14A GPR45 ZDHHC24 GGNBP2 C10orf53 NIPAL3 PRR14L CPA4 GRM6 TNFAIP3 TRA2B MYCBPAP RSPH3 ATE1 FGFR3
CCDC27 FAM162B BLTP1 KLHL3 KCNQ1 ANKMY2 GZMK NKTR MDH1B WDR1 PTER ATP8A1 MAP1S GALR1 CCNC ANGPT1 LRRC36 CNTN5 RBL1 TM2D3 GLB1L RPN2 FOXJ1 USP22 SMARCA5
FTH1 NOVA1 SP4 OR5AR1 RAB9A STK33 GART PRSS33 RAC2 CNR2 SRFBP1 FAM76B PNMA3 TM7SF3 F2RL2 ADAM28 TMEM126A CASKIN1 GPR146 BSX KREMEN2 ADCYAP1 MTHFS C1orf74 FRAT1
TSTD1 POU5F2 USP29 SNAPC1 DCAF7 KRTCAP2 PITHD1 LIMK1 CREBRF NEU4 MYNN ZNF394 ARMC12 RIMKLB TTLL8 LAMP3 ZDBF2 CLEC1B RIC1 ECE2 COL4A2 PPP1R14C CACNA2D1 WDR41 INAVA
MMP28 CCDC82 ASL ASB4 GPR171 EEF1G AKR7A2 HTT KIF6 B3GNT1 DYNLRB1 DDX39A POU2F2 DCTN4 SLC10A1 PYY YY1 GATC HCRT RBM6 OR52D1 SOX11 OS9 PTGIS TPH1
APOF NFRKB SLC37A1 PLAGL1 SPCS1 OR8H1 ADAMTS2 LY96 TIMP1 TMEM222 C5orf63 PGRMC1 PPM1N TPMT OGFOD1 RFX7 CDX2 TMEM179 CFAP54 MRGPRE SEMA5A NFATC3 CCDC15 KLF2 B4GALT4
EPB41L4A RCN1 ALDH1A3 AMY2B CGREF1 GPC4 ASPM GRN PAM TENT5A OOEP SDC2 TGDS GATA5 LRRC63 TRIM56 FBXL2 PIGV A1BG ATAD5 GPLD1 MMP20 PTK6 HPRT1 MARCHF7
PRSS36 MACROH2A1 DNHD1 CCDC68 COL6A6 ZFYVE27 PCSK1 RRM1 KDELR2 CYP2J2 ELF1 ZDHHC12 DNAJC16 DNAH5 MLST8 ZFP57 ATOH1 CST6 MAGEH1 AMDHD2 KCNE3 L3MBTL1 PGRMC2 APOA5 RDH14
SAMHD1 VWA3A FHL1 ADAMTS1 AHCY AK2 PLXNC1 KMT2E PIK3R4 ANKS6 ALG5 FXYD6 ZMYM5 LY9 RMDN1 MOCS3 FARSB RP1L1 RABL2A MEMO1 OR56A3 GPR19 NTPCR PLA2G12A HTRA2
TRO CSMD3 CLCA2 NOM1 NPVF C18ORF21 CCDC61 FSCN3 ACADVL SETD5 BUB3 HINT2 CASTOR2 ADGRE5 CUTC DUSP11 ELP2 DYNLT4 PPP6C CARTPT ZNF830 CGRRF1 ATP13A5 CDH18 HYOU1
LOC100129924 ITIH3 ERBB4 PRMT2 FZD5 COL22A1 ADIPOQ IL20RB SPATA24 OC90 TGFBR1 MS4A8 NKAIN2 VAPB UMPS DPT MAGEE2 N4BP2 ZNF410 GRM2 ARHGAP6 SOX2 NTAN1 OBI1 TMPO
REST FBXO25 MARVELD1 CSDE1 ZNF25 NRP1 NOB1 AMD1 IQCK N4BP1 SELP PODXL2 DYNC2H1 CCDC60 GDPD3 CCSER1 MCF2 PITX2 TEX47 CHMP2A QPCTL PKP3 PCDHA3 CNPY3 GPM6A
GPR83 AKAP7 POC1B BIRC3 GRTP1 UBE2E3 GC TBC1D19 ALMS1 FBXO10 SLC10A7 CRACR2B NOTCH4 MEA1 APEX2 ZNF280D GPR17 MYD88 CRELD2 TRMT1 PCBD1 FAM234B DNAAF5 RHBDD2 PSMB4
ARMCX1 COL4A4 TBPL2 SUPT6H PDXK ADAMTS12 MRGPRD SNAPC3 CDHR2 GLYR1 SPMAP1 NLGN2 ORMDL3 GPALPP1 FGF20 C1GALT1C1 IZUMO1R SARAF KANSL2 SCRIB GNAI2 OR51I2 ZAP70 IL4 ANKUB1
ZBTB39 ZFYVE16 CEBPA SCG2 AASDHPPT MYOM3 RCN2 TMX1 MTNAP1 PRG2 DONSON LAD1 NOP58 PMCH TMEM67 DNAH2 RIPK2 SETD1A TUBGCP3 ZNF462 EPCAM NR0B1 PCDHA11 PPEF2 POT1
ZFAND2B KAZN CCNYL1 MPPED2 CHEK2 SLC49A4 CD69 HDAC2 ZMYND10 C1S KRTAP13-2 IFT43 CAPN6 HUS1B NXPE2 KLK12 ASNSD1 CLU SIGIRR RALBP1 OR5I1 NLRC4 ICA1L IP6K1 ATG16L2
LEPR SETD4 EZH2 ZNF407 AGBL3 CTXN2 EBF3 CD109 TAF9 STARD4 KRTDAP LRRC66 ASTN1 CDH5 ATG4A BDH2 SKAP1 CFAP77 SAV1 SASH3 DTYMK ALG6 ANKRD65 ATG5 SLC13A5
SV2A DYTN EPGN CXCL10 STK4 C3orf52 AKAP8L TECTA NME2 XBP1 RBSN CLEC12A CATSPER3 RPS25 CREB1 MRPS34 ST8SIA3 EIF3H ATXN7L3B WDR55 CSNK1D HMBS HDAC10 DOHH LHX9
CACNA2D4 GALNS RPS23 SFXN1 IL1B PRMT1 MAK ABHD8 AKNAD1 EXOC3 YWHAQ CELSR3 FGGY ARHGAP27 MSRB2 SYT5 CYB561A3 ARHGAP19 IDS HDC ZMYM3 STK26 USP24 FOXA1 ARL4A
CST11 NXPE4 ZSWIM5 SCRG1 VKORC1L1 FCGR2B SAMSN1 FZD9 PLET1 SLC17A9 CAAP1 CD83 C2 LSAMP CD44 CPSF4 NUDT2 OTP RPAIN GSX1 DPEP2 PABPN1 BRMS1L RPS11 EFCAB9
GHRHR OR11A1 RAB2A TNFRSF10A NR5A1 PLEK ETFBKMT EMC6 ATPAF2 ALDH3B1 HACD4 GABRQ SPMIP9 KCNMB1 MCFD2 HSPA5 POLE3 WDR64 ART5 SCNN1A LMBR1 DAND5 SPEM2 CARMIL3 BTRC
FAM149A TMED4 TMEM175 TFR2 LFNG GSPT2 FAM161B CRYZL1 NPHS2 IFIT1B MECP2 CCDC180 COL24A1 PCBP4 ASCL2 MUC15 KIAA0753 SYN2 PTP4A2 RPL31 CISH LRRC18 HDAC11 MRNIP BPI
BBS7 DEDD BMP10 INTS8 ZYG11A KEAP1 SERPINA12 C1D ILF3 STKLD1 MID2 CHRM3 NMUR2 FSCN2 PLEKHH2 RBM4 CRTC3 YME1L1 PXYLP1 PGLYRP3 RNASE9 MIS18BP1 SEC24D MINDY4 MYH7
NTSR2 TMEM106C GLI1 KDM5A ASB1 CLPTM1L NENF PTGR2 SET BEX4 CEP170 LIPT1 FNDC9 TSR2 ANXA9 IL33R PRKRIP1 PUSL1 KIAA1328 ZCCHC12 AADAT P2RX6 RAD23B SETDB1 MORC3
CPLANE1 CAPN7 SLC44A2 TMEM145 FXR2 MRPS31 SERGEF BTNL9 BCL3 NUB1 GAST IL13RA2 ATP13A4 NHS LCA5 SSU72 RAB3C PSEN1 DNAH1 NXT1 ZMYM4 BBS9 ZBTB20 WDFY4 MLANA
PDIA6 URM1 PRPSAP2 C5orf34 ZNF764 MRPL17 NPHP3 RBM5 F8 PLA2G1B DCSTAMP ALOX5 CHID1 RAD51B GKAP1 RBM3 ALDH4A1 DERA C2orf68 PLA2G6 WDR6 ALDOB CENPM HDAC6 FGF3
RWDD2A TTLL9 TLR9 SPG11 RS1 ATRAID UFSP1 ATF7 BLOC1S2 LHFPL2 AMOTL2 CEPT1 DNAJB9 DNAH9 CYP21A2 PLXDC2 NOP56 PUS7 CFAP100 SLC6A19 FAM8A1 PARP10 ECI2 BAIAP3 SLC5A9
GLRX2 P2RY14 PSMG1 FZD8 SEMA4A ZNF519 GET1 EXOSC7 CFAP44 NUP155 CPXCR1 RPS19 HNRNPF NAP1L5 MAP3K19 CDADC1 DOK2 FAM20B NSG2 TRPT1 SUMO1 HSP90B1 LRRIQ4 CISD2 KLF15
GALNT13 IKZF4 PALM2AKAP2 RIT2 ARHGEF15 RAI14 ETNPPL PPM1M YWHAG CYBB CDHR4 AAMP DDOST SGSM1 ANKRD23 DNAH11 AURKAIP1 CBLN2 RPS27L CMA1 UBALD1 SSR1 PTBP2 NCAM2 SYT10
BMPER FIS1 SCGB3A1 TRMT2A FLCN C5 SPATA9 PTPRH ITGAM CYYR1 SAMD14 AS3MT EMP1 TMTC4 GHRL CBLN4 USE1 RPL30 ERH ADAM7 ABRACL ARHGAP4 ZC3H8 TMEM87B DCAF10
PTCHD1 NTSR1 PNMA5 RYR3 MMP14 TRPM7 CHRNA2 PIGL NAA25 TRAF3IP2 TLR2 TSPAN10 SLC35A4 NUP205 NAPEPLD KIFAP3 WIPF2 KRT84 MAN2B2 ZCWPW1 ZAN ANAPC4 RING1 GPX3 SNX33
MFSD2A WTIP CLNK SRSF1 GP1BB VPS50 BRD3 PLAAT1 CACNG4 NUDCD1 SLC5A12 REV3L E2F5 FKBP15 GDF15 NSUN3 SEMA4G GIMAP8 COLEC10 NUP210 FBXL19 SND1

Low expression (735):
CYP4A11, MRPL46, ZFAND1, WDR76, C1QTNF5, HSD17B1, TRDMT1, KLK8, H2BC18, UPP1, ADAD1, ANKRD53, TBXA2R, TMEM213, KDM7A, FAM78A, SPECC1, MOB3C, TRIAP1, TTC36, CD3D, EIF1AX, CDV3, TENT4B, HOATZ,
EXOC2, RAB8A, MAD2L1, RNF19A, ARHGAP22, SYCN, THOC2, KLC3, FBXL18, SLC41A2, COL5A1, CCDC93, POLRMT, PKN3, MRGPRX1, PLPP6, RAB32, IFNB1, NHP2, TMEM135, GBGT1, POLR3G, GORAB, TMEM220, RBM20,
CD7, DFFA, TBR1, PAQR3, ZNF174, CLEC16A, TFEB, SHBG, TRMT13, TXLNG, PABPC1L, ARHGAP9, HARBI1, SEC14L4, SLC37A4, CYP27B1, RASEF, ZFP37, MFAP1, ANKMY1, ANKRD12, ESF1, MZB1, CD70, FBXL20,
DHDH, DMRT2, IFT70B, DUOXA2, OSTF1, RRP1B, EPOP, TUFT1, SPTY2D1, MFSD8, SNTB2, ADGRG7, UBA1, CDS1, CABCOCO1, SNIP1, RAB11B, METTL13, B4GALNT3, CCDC102A, RIPK1, PADI3, MLLT10, PYCR1, EDEM2,
C2orf76, ITGA6, RNF182, ROBO4, ALOX12B, CYP2U1, TAMM41, KCNK6, NCF1, LRRIQ3, CAV2, MANBAL, PRSS35, KLHL6, COQ8A, PLD1, CPAP, ACTC1, SLC28A1, ZBTB43, NR6A1, ARB2A, IL24, RIBC1, LOC728763,
HAUS3, TCEANC2, SLC60A2, SRARP, THAP7, ZC3H18, GSTK1, LRP4, THAP11, MLLT6, DCP2, TMEM60, APOB, LMX1A, LYPLA2, SAXO4, ADRA1D, IGF2BP2, CBY2, RAB4B, MRPL24, LIAT1, ITGAL, GRXCR1, REPS2,
DPH1, SYDE1, FAM47A, RUNX1T1, HEBP2, TNFSF12, TCF20, LRRC56, ZRANB3, NUP210L, KLHL28, BLZF1, FLNC, STK10, SLC38A9, CDK6, CCDC166, RIN3, SOAT1, CLEC4F, EMILIN3, MZT1, DEF6, E2F4, LOC100129520,
LCN10, SLC36A3, SCMH1, SEPTIN12, FGD4, RFT1, LPIN3, BCL2L15, PEBP4, UBE2D1, TYK2, ALG1, NOL8, TTC23, SMCR8, SSTR4, TADA1, PRADC1, LAS1L, TBX20, MS4A1, XKR7, FHIP1A, RCOR1, TMEM106A,
CHCT1, AIFM1, DIMT1, EHD1, DMAC1, KRT39, LZTS2, PLEKHO1, ZNF583, GPR63, GLCCI1, GPBAR1, DSC1, MRPL55, SF3B5, ZNF48, ADGRE1, TAS2R4, MYF5, NMUR1, PGPEP1, PGAP6, RSL24D1, GPR152, PARP4,
KRT24, FBXO47, OVOS2P, UBALD2, KLB, H3C15, PLEKHO2, TAF1C, GDNF, TPRG1, SPRY3, CLIP1, ENTPD7, IL20RA, MSH3, USF3, GRIA3, SLC7A2, IL23A, TAF5L, CHDH, RRAS, FAM163B, LCAT, SLC4A11,
TESC, FLT4, CCDC174, ANGPTL2, CTR9, NQO1, TMED7, CFAP70, LYSMD1, AMTN, CHIT1, VNN1, DNAJC28, ATP2B2, EQTN, MAN1C1, RBM28, ESCO2, COQ3, MAD2L2, STYK1, PXMP4, LZTS1, PRKD2, HDLBP,
UPK2, DTWD1, UNC50, DCUN1D3, KLHL38, ENTR1, NPLOC4, ATP6V0D2, ACTA1, TASL, VSIG1, CCDC157, NAPA, SLC66A2, FANCM, SPATA18, P3H2, ETV1, CCDC110, JAGN1, KRT5, SLC4A10, PCDHGA4, CD53, UFM1,
TMEM230, LCLAT1, C8G, LTB, ARAP3, TOPBP1, MMP24, FAM228B, MYOC, SUN3, LRIG2, POP5, ALOXE3, TMEM231, CAND1, SLCO5A1, DPP7, OLA1, MRPL18, APBA2, RAB33B, ARF4, ITK, TMC5, PDLIM4,
FZD1, CCR1, RNF4, YWHAB, ABO, GPD1, MVP, FOXK1, KCTD15, TXLNA, LOC728637, IDO2, SLC25A45, MYBL2, ITPA, SNAP23, NANOS2, KLF12, RSL1D1, MTMR2, ZSCAN30, ZNF775, CIAPIN1, HOXB5, LRRC14B,
LMNB2, MCU, PAIP1, KCTD17, TLN2, G0S2, RHBDD3, MIA3, TSSK1B, GBF1, AQP11, RAD1, TGM1, GPBP1L1, TC2N, CD36, SUGCT, VAX2, MAP2K7, HOXD4, LAMA5, RTF2, EID2, LPCAT4, VGLL3,
RXFP4, ADCK2, CRB2, ZBTB45, CDCA5, DMRTC2, E2F8, PEX16, FILIP1L, TAS2R14, STARD3, APOBEC2, EFCAB11, MIA2, IFI16, GRK6, ATG14, PSRC1, DESI2, HOXD12, PSCA, ANXA6, SMIM1, PAQR5, B2M,
OSBPL2, CSGALNACT1, NKAPL, STAB2, EPS15, HECTD1, RNF157, MYO6, SCUBE3, CAPN3, HOXC10, ERF, LRRC39, METTL4, SYNGR4, GPR18, ATG4C, MYL1, SLC25A46, SPNS3, KLHL20, PDGFB, ATP5MJ, MED16, MEN1,
PLEKHD1, MYADML2, OTC, MRE11, SLC38A5, BTBD10, TTBK1, MAB21L4, IFT20, NPPC, SORBS1, PGAP3, DIAPH1, CKM, PACSIN3, TRIM72, ABCE1, DIPK2A, ENO3, PKD1L3, WASHC5, CALN1, PLCE1, OTUD7B, C1RL,
TSACC, TRIML1, YIPF1, SLC13A4, KCNC3, ARL4D, VCPIP1, SELENOK, CFAP91, CCDC191, GPR160, CELA2A, FDXACB1, GEMIN8, ARL9, LAMC3, COX20, TXNDC8, RBPJL, PTCD3, NSMCE3, CYP1B1, GANC, MAB21L3, MBD3,
FSIP1, TTLL6, F2RL3, PTN, INTS6, TSC22D2, USPL1, CHRAC1, KCNG1, PI16, ZBTB11, KCNN3, KIF2B, ZC3H4, CDK5, CNKSR1, ARHGEF2, IARS2, ASIC4, TTLL4, CD8A, FAM120A, POLR2G, RIGI, NIFK,
SDR42E1, SMAD3, RNF220, OAS2, MYRFL, MYOF, MTUS1, SEPTIN6, AREL1, FOXR2, CDC42BPA, FURIN, RMC1, CPEB3, TDP2, LAMP5, COL23A1, GPR155, VAMP3, TEX56P, ORC4, CALHM6, GPRC6A, GFRA4, CCDC171,
TLCD3A, PPP3CC, CIMIP4, MAST3, C6orf120, LGALSL, CEP76, SHROOM4, CAP2, MEGF10, EEA1, BCDIN3D, RECQL, IL2RA, DRC9, TMEM221, LGI1, JMJD1C, FAM219B, PCP2, RABGEF1, RPGRIP1L, HLA-A, DCPS, ARL13B,
SLC35G1, CLMB, FNDC4, REG3A, PRSS27, AGBL1, ADGRG3, CDX4, ATP2A2, TNS4, CITED2, DNAJC18, PHF21B, TBX6, ZDHHC11, SLC16A12, NAALADL1, KCNA1, NFIB, SPAG8, TOB2, TM6SF1, ULK4, HOXB2, SCIN,
DACT2, ADD2, FCGR1A, ICA1, MARCHF10, LRRC8E, CPA2, INSM1, NDUFB6, TMEM81, MAGEA10, KRT35, SVIP, ZBTB26, CCND3, KRT32, EVC2, NEB, P2RX4, TRIM35, SLC12A8, DHX37, DHPS, SUCNR1, TGM4,
C5orf47, CHMP2B, RARB, TTN, TIPE2, B4GALT2, CAVIN4, GPRIN3, SLC25A53, POFUT1, MEX3A, BCL9L, ABCG1, C15orf61, TMEM243, HYKK, ETV3, HEPACAM2, HES6, MCEE, UNC13D, LRRK1, PPM1L, BCL7A, QRFPR,
SMC4, BMPR1B, BRCC3, PLS1, GIT1, ADGRG2, SMTNL1, CDC42SE1, NPM2, SPDL1, GRAMD2A, CIPC, ACTR2, RNF181, HS3ST1, OGG1, LIN54, TNNT3, RBAK, NPR1, NPHP4, SERTAD3, ZNF668, ZBTB7A, PTEN,
DUSP5, TPX2, VSX1, TOGARAM1, STX8, NDUFB3, DDX49, FBXL9P, GAPDHS, ELOA, IPPK, FHDC1, KIF20A, HPD, TECRL, UGP2, FABP1, FUT1, USP44, CYP1A2, TMEM26, LPAR4, ZNF322, LAMTOR1, RAB5IF,
BABAM2, SAXO6, F11, SAP30L, SYTL1, SIX6, SEC13, TRPA1, ELP4, XPO4, U2AF2, PPP1R14B, CUL9, SLC2A8, IGHMBP2, SLC25A5, TUSC1, HAUS7, ANKIB1, NSUN5, CAPN1, ALKBH2, GAPDH, MYLK4, KCNA3,
SARM1, CIITA, ZWILCH, KCNA6, CRLF1, NASP, TOP1, COIL, RASSF3, TWIST1, PCNX2, INSM2, HMGCL, SMC6, DOK1, MYOG, XRCC3, PPP1CA, PELP1, ATP6V1G3, SCNN1B, LAMTOR3, RUVBL2, ACTRT2, SFPQ,
ADAP2, OTUD6B, GGT7, MAP3K6, S100A14, ODAD3, ZNF474, CELA1, POLR2J, FITM2
